# RCOR3

Organism: Homo sapiens
Source: Enrichr library BioPlex 2017
Set type: proteins that physically interact with the named protein or belong to its complex
Resource: http://bioplex.hms.harvard.edu/

Genes (17):
HMG20B, PCK2, DOK4, MVP, MAGEA1, CTBP1, HDAC1, ZSCAN5A, LLGL2, ARRDC1, HMG20A, MXD3, ZNF202, DCAF12L2, ATP5PB, SNAI1, ECE2
